Organism: Homo sapiens
Source: Alliance of Genome Resources disease annotations
Evidence codes: IAGP association of genotype and phenotype

Associated genes (1):
- NARS2 (asparaginyl-tRNA synthetase 2, mitochondrial): implicated, IAGP

Disease: combined oxidative phosphorylation deficiency 24
A combined oxidative phosphorylation deficiency typically characterized by delayed neurodevelopment, refractory seizures, hypotonia, and hearing impairment that has material basis in homozygous or compound heterozygous mutation in the NARS2 gene on chromosome 11q14.1.
Identifier: DOID:0111485
Synonyms: COMBINED OXIDATIVE PHOSPHORYLATION DEFECT TYPE 24; COXPD24
Parent terms: is a autosomal recessive disease; is a combined oxidative phosphorylation deficiency
